Disease: Juberg-Hayward Syndrome
Species: Rattus norvegicus
Database: Rat Genome Database disease ontology annotations
Identifier: DOID:9005190
Synonyms: cleft lip/palate with radial head and digital anomalies; cleft lip-palate with abnormal thumbs and microcephaly; cranio-oro-digital syndrome; JHS; orocraniodigital syndrome
Parent terms: is a microcephaly; is a syndrome; is a orofaciodigital syndrome; is a Dwarfism; is a Craniofacial Abnormalities
Evidence codes: ISO sequence orthology

Genes annotated directly (2):
- Esco2 (establishment of sister chromatid cohesion N-acetyltransferase 2): ISO from OMIM; ISO from ClinVar PMID:16380922
- Flna (filamin A): ISO from ClinVar PMID:10982489
